Tip-toe gait
Homo sapiens, Human Phenotype Ontology gene annotations

An abnormal gait pattern characterized by the failure of the heel to contact the floor at the onset of stance during gait.

Identifier: HP:0030051
Synonyms: Tiptoe gait; Toe walking; Walking on tiptoes
Parent terms: is a Gait disturbance

Genes with this phenotype in their diseases (97):
- AASS (aminoadipate-semialdehyde synthase): Hyperlysinemia (ORPHA:2203, occasional)
- ADAMTSL2 (ADAMTS like 2): Geleophysic dysplasia (ORPHA:2623, occasional)
- ADSS1 (adenylosuccinate synthase 1): Adenylosuccinate synthetase-like 1-related distal myopathy (ORPHA:482601, frequent)
- AIFM1 (apoptosis inducing factor mitochondria associated 1): Leukoencephalopathy-spondyloepimetaphyseal dysplasia syndrome (ORPHA:83629, frequent)
- ALDH18A1 (aldehyde dehydrogenase 18 family member A1): Autosomal recessive spastic paraplegia type 9B (ORPHA:447760, occasional)
- ALS2 (alsin Rho guanine nucleotide exchange factor ALS2): Juvenile amyotrophic lateral sclerosis (ORPHA:300605, occasional); amyotrophic lateral sclerosis type 2, juvenile (OMIM:205100, 1/3)
- AP5Z1 (adaptor related protein complex 5 subunit zeta 1): hereditary spastic paraplegia 48 (OMIM:613647, 1/2)
- ARSA (arylsulfatase A): Metachromatic leukodystrophy, late infantile form (ORPHA:309256, frequent)
- ATL1 (atlastin GTPase 1): Autosomal dominant spastic paraplegia type 3 (ORPHA:100984, occasional)
- ATP13A2 (ATPase cation transporting 13A2): Juvenile amyotrophic lateral sclerosis (ORPHA:300605, occasional)
- B4GALNT1 (beta-1,4-N-acetyl-galactosaminyltransferase 1): hereditary spastic paraplegia 26 (OMIM:609195)
- BAG3 (BAG cochaperone 3): myofibrillar myopathy 6 (OMIM:612954, 1/3)
- BICD2 (BICD cargo adaptor 2): autosomal dominant childhood-onset proximal spinal muscular atrophy with contractures (OMIM:615290)
- CAPN3 (calpain 3): Calpain-3-related limb-girdle muscular dystrophy R1 (ORPHA:267, frequent)
- COASY (Coenzyme A synthase): neurodegeneration with brain iron accumulation 6 (OMIM:615643, 2/2)
- COL12A1 (collagen type XII alpha 1 chain): Myopathic Ehlers-Danlos syndrome (ORPHA:536516, occasional)
- COL6A1 (collagen type VI alpha 1 chain): Bethlem myopathy 1A (OMIM:158810, 1/1)
- CRPPA (CDP-L-ribitol pyrophosphorylase A): Congenital muscular dystrophy without intellectual disability (ORPHA:370980, frequent)
- CYP2U1 (cytochrome P450 family 2 subfamily U member 1): hereditary spastic paraplegia 56 (OMIM:615030, 2/7); Autosomal recessive spastic paraplegia type 56 (ORPHA:320411, frequent)
- DDHD2 (DDHD domain containing 2): Autosomal recessive spastic paraplegia type 54 (ORPHA:320380, occasional)
- DEAF1 (DEAF1 transcription factor): Intellectual disability-epilepsy-extrapyramidal syndrome (ORPHA:468620, frequent)
- DMD (dystrophin): Duchenne muscular dystrophy (OMIM:310200, 1/1); Becker muscular dystrophy (ORPHA:98895, occasional)
- DYNC1H1 (dynein cytoplasmic 1 heavy chain 1): cortical dysplasia, complex, with other brain malformations 13 (OMIM:614563, 1/1)
- DYSF (dysferlin): Miyoshi muscular dystrophy 1 (OMIM:254130); Dysferlin-related limb-girdle muscular dystrophy R2 (ORPHA:268, very rare); Miyoshi myopathy (ORPHA:45448, occasional)
- EMD (emerin): X-linked Emery-Dreifuss muscular dystrophy (ORPHA:98863, frequent)
- ERLIN1 (ER lipid raft associated 1): Autosomal recessive spastic paraplegia type 62 (ORPHA:401785, frequent); Juvenile amyotrophic lateral sclerosis (ORPHA:300605, occasional); hereditary spastic paraplegia 62 (OMIM:615681, 4/7)
- FBN1 (fibrillin 1): geleophysic dysplasia 2 (OMIM:614185); Geleophysic dysplasia (ORPHA:2623, occasional)
- FDXR (ferredoxin reductase): multiple mitochondrial dysfunctions syndrome 9B (OMIM:620887, 1/1)
- FHL1 (four and a half LIM domains 1): X-linked Emery-Dreifuss muscular dystrophy (ORPHA:98863, frequent)
- FKRP (fukutin related protein): autosomal recessive limb-girdle muscular dystrophy type 2I (OMIM:607155); muscular dystrophy-dystroglycanopathy type B5 (OMIM:606612); Congenital muscular dystrophy without intellectual disability (ORPHA:370980, frequent)
- FKTN (fukutin): Congenital muscular dystrophy without intellectual disability (ORPHA:370980, frequent)
- FUS (FUS DNA/RNA binding protein): Juvenile amyotrophic lateral sclerosis (ORPHA:300605, occasional)
- GFM2 (GTP dependent ribosome recycling factor mitochondrial GFM2): Combined oxidative phosphorylation defect type 39 (ORPHA:565624, occasional)
- GJB1 (gap junction protein beta 1): Charcot-Marie-Tooth disease X-linked dominant 1 (OMIM:302800, 3/8)
- GNB2 (G protein subunit beta 2): neurodevelopmental disorder with hypotonia and dysmorphic facies (OMIM:619503, 1/12)
- GNE (glucosamine (UDP-N-acetyl)-2-epimerase/N-acetylmannosamine kinase): Juvenile amyotrophic lateral sclerosis (ORPHA:300605, occasional)
- GNPTAB (N-acetylglucosamine-1-phosphate transferase subunits alpha and beta): mucolipidosis type II (OMIM:252500, 1/5)
- H4C5 (H4 clustered histone 5): Tessadori-Van Haaften neurodevelopmental syndrome 3 (OMIM:619950, 1/17)
- HADHA (hydroxyacyl-CoA dehydrogenase trifunctional multienzyme complex subunit alpha): Mitochondrial trifunctional protein deficiency (ORPHA:746, occasional)
- HADHB (hydroxyacyl-CoA dehydrogenase trifunctional multienzyme complex subunit beta): Mitochondrial trifunctional protein deficiency (ORPHA:746, occasional)
- HARS1 (histidyl-tRNA synthetase 1): Autosomal dominant Charcot-Marie-Tooth disease type 2W (ORPHA:488333, occasional)
- INPP5K (inositol polyphosphate-5-phosphatase K): muscular dystrophy, congenital, with cataracts and impaired intellectual development (OMIM:617404)
- ITPR3 (inositol 1,4,5-trisphosphate receptor type 3): immunodeficiency 133 (OMIM:621254, 2/2)
- JKAMP (JNK1/MAPK8 associated membrane protein): neurodevelopmental disorder with seizures and impaired intellectual and language development (OMIM:621533, 2/2)
- KCNA1 (potassium voltage-gated channel subfamily A member 1): Episodic ataxia type 1 (ORPHA:37612, occasional)
- KDM2B (lysine demethylase 2B): neurodevelopmental disorder with congenital cardiac defects and variable renal and ocular abnormalities (OMIM:621474, 1/1)
- KDM6B (lysine demethylase 6B): neurodevelopmental disorder with coarse facies and mild distal skeletal abnormalities (OMIM:618505, 2/51)
- KIDINS220 (kinase D interacting substrate 220): spastic paraplegia, intellectual disability, nystagmus, and obesity (OMIM:617296, 1/1)
- KIF1C (kinesin family member 1C): Autosomal spastic paraplegia type 58 (ORPHA:397946, occasional)
- KMT2B (lysine methyltransferase 2B): dystonia 28, childhood-onset (OMIM:617284)
- KY (kyphoscoliosis peptidase): Kyphoscoliosis-lateral tongue atrophy-hereditary spastic paraplegia syndrome (ORPHA:496689, frequent)
- LMNA (lamin A/C): Autosomal recessive Emery-Dreifuss muscular dystrophy (ORPHA:98855, frequent); Autosomal dominant Emery-Dreifuss muscular dystrophy (ORPHA:98853, frequent)
- LMX1B (LIM homeobox transcription factor 1 beta): Nail-patella syndrome (ORPHA:2614, occasional)
- LRSAM1 (leucine rich repeat and sterile alpha motif containing 1): Charcot-Marie-Tooth disease axonal type 2P (OMIM:614436)
- LTBP3 (latent transforming growth factor beta binding protein 3): Geleophysic dysplasia (ORPHA:2623, occasional)
- MORC2 (MORC family CW-type zinc finger 2): Autosomal dominant Charcot-Marie-Tooth disease type 2Z (ORPHA:466768, occasional)
- MT-TE (mitochondrially encoded tRNA glutamic acid): Myopathy and diabetes mellitus (ORPHA:2596, occasional)
- MYH7 (myosin heavy chain 7): MYH7-related skeletal myopathy (OMIM:160500, 1/1)
- MYPN (myopalladin): Cap myopathy (ORPHA:171881, occasional)
- NT5C2 (5'-nucleotidase, cytosolic II): hereditary spastic paraplegia 45 (OMIM:613162, 1/1)
- PANK2 (pantothenate kinase 2): Classic pantothenate kinase-associated neurodegeneration (ORPHA:216866, frequent)
- PEX16 (peroxisomal biogenesis factor 16): peroxisome biogenesis disorder 8B (OMIM:614877, 1/4)
- PI4KA (phosphatidylinositol 4-kinase alpha): hereditary spastic paraplegia 84 (OMIM:619621, 1/2)
- PLAAT3 (phospholipase A and acyltransferase 3): lipodystrophy, familial partial, type 9 (OMIM:620683, 3/7)
- PNPLA8 (patatin like domain 8, phospholipase A2): mitochondrial myopathy-lactic acidosis-deafness syndrome (OMIM:251950, 1/1)
- POMT1 (protein O-mannosyltransferase 1): Congenital muscular dystrophy without intellectual disability (ORPHA:370980, frequent)
- PSAP (prosaposin): Metachromatic leukodystrophy, late infantile form (ORPHA:309256, frequent)
- RAI1 (retinoic acid induced 1): Smith-Magenis syndrome (ORPHA:819, frequent)
- REEP2 (receptor accessory protein 2): hereditary spastic paraplegia 72 (OMIM:615625, 4/10)
- RFC4 (replication factor C subunit 4): Morimoto-Ryu-Malicdan neuromuscular syndrome (OMIM:621010, 1/1)
- RNU5B-1 (RNA, U5B small nuclear 1): neurodevelopmental disorder with seizures and joint laxity (OMIM:621302, 1/6)
- RTN2 (reticulon 2): neuronopathy, distal hereditary motor, autosomal recessive 11, with spasticity (OMIM:620854, 8/8)
- SBF2 (SET binding factor 2): Charcot-Marie-Tooth disease type 4B2 (ORPHA:99956, occasional)
- SGCA (sarcoglycan alpha): Alpha-sarcoglycan-related limb-girdle muscular dystrophy R3 (ORPHA:62, frequent)
- SGCG (sarcoglycan gamma): Gamma-sarcoglycan-related limb-girdle muscular dystrophy R5 (ORPHA:353, occasional)
- SIGMAR1 (sigma receptor chaperone 1): Juvenile amyotrophic lateral sclerosis (ORPHA:300605, occasional)
- SLC39A14 (solute carrier family 39 member 14): hypermanganesemia with dystonia 2 (OMIM:617013, 4/9)
- SMG8 (SMG8 nonsense mediated mRNA decay factor): Alzahrani-Kuwahara syndrome (OMIM:619268, 3/9)
- SORD (sorbitol dehydrogenase): Juvenile amyotrophic lateral sclerosis (ORPHA:300605, occasional)
- SPG11 (SPG11 vesicle trafficking associated, spatacsin): Juvenile amyotrophic lateral sclerosis (ORPHA:300605, occasional); hereditary spastic paraplegia 11 (OMIM:604360)
- SPTBN1 (spectrin beta, non-erythrocytic 1): developmental delay, impaired speech, and behavioral abnormalities (OMIM:619475, 1/29)
- SPTLC1 (serine palmitoyltransferase long chain base subunit 1): amyotrophic lateral sclerosis 27, juvenile (OMIM:620285, 6/11); Juvenile amyotrophic lateral sclerosis (ORPHA:300605, occasional)
- SPTLC2 (serine palmitoyltransferase long chain base subunit 2): Juvenile amyotrophic lateral sclerosis (ORPHA:300605, occasional)
- SYNE1 (spectrin repeat containing nuclear envelope protein 1): Juvenile amyotrophic lateral sclerosis (ORPHA:300605, occasional); Autosomal dominant Emery-Dreifuss muscular dystrophy (ORPHA:98853, frequent)
- SYNE2 (spectrin repeat containing nuclear envelope protein 2): Autosomal dominant Emery-Dreifuss muscular dystrophy (ORPHA:98853, frequent)
- TAF4 (TATA-box binding protein associated factor 4): intellectual developmental disorder, autosomal dominant 73 (OMIM:620450, 1/1)
- TARDBP (TAR DNA binding protein): Juvenile amyotrophic lateral sclerosis (ORPHA:300605, occasional)
- TLK2 (tousled like kinase 2): intellectual developmental disorder, autosomal dominant 57 (OMIM:618050)
- TMEM43 (transmembrane protein 43): Autosomal dominant Emery-Dreifuss muscular dystrophy (ORPHA:98853, frequent)
- TNNT1 (troponin T1, slow skeletal type): nemaline myopathy 5C, autosomal dominant (OMIM:620389, 1/9)
- TPM2 (tropomyosin 2): Cap myopathy (ORPHA:171881, occasional); congenital myopathy 23 (OMIM:609285, 1/8)
- TPM3 (tropomyosin 3): Cap myopathy (ORPHA:171881, occasional)
- TRMT2B (tRNA methyltransferase 2B): Juvenile amyotrophic lateral sclerosis (ORPHA:300605, occasional)
- UBQLN2 (ubiquilin 2): Juvenile amyotrophic lateral sclerosis (ORPHA:300605, occasional)
- UGGT1 (UDP-glucose glycoprotein glucosyltransferase 1): Congenital disorder of glycosylation, type IICC (OMIM:621381, 1/4)
- VCP (valosin containing protein): Autosomal dominant Charcot-Marie-Tooth disease type 2Y (ORPHA:435387, occasional)
- YY1 (YY1 transcription factor): Gabriele de Vries syndrome (OMIM:617557, 1/9)
